cytochrome P450 oxidoreductase deficiency
Drosophila melanogaster, Alliance of Genome Resources disease annotations

A steroid inherited metabolic disorder that is characterized by combined deficiency of P450C17 and P450C21 and accumulation of steroid metabolites and that has material basis in homozygous or compound heterozygous mutations in the POR gene, which encodes cytochrome p450 oxidoreductase, on chromosome 7q11.2.

Identifier: DOID:0080925
Synonyms: congenital adrenal hyperplasia due to cytochrome P450 oxidoreductase deficiency; disordered steroidogenesis due to cytochrome P450 oxidoreductase deficiency; DISORDERED STEROIDOGENESIS DUE TO POR DEFICIENCY
Parent terms: is a autosomal recessive disease; is a steroid inherited metabolic disorder
Evidence codes: IEA electronic annotation

Associated genes (1):
- Cpr (Cytochrome P450 reductase): implicated via orthology, IEA based on POR (Hsa)
